# PMC4060771-170289.f1.pdf-637-SMAD1 SMAD1

Organism: Homo sapiens
Source: Enrichr library Rummagene transcription factors
Set type: gene sets mined from supplementary tables of open-access papers
Resource: https://rummagene.com/

Genes (50):
LMNB2, GBP1, RAD54B, TPD52L1, RSPO3, GBP3, NUDT1, METTL13, SULT1C2, CXCL6, ESPL1, BOP1, REPS1, SPART, EIF5AL1, GBP2, PROX1, KLK11, ADAP1, CHCHD6, LGR5, FAM89A, QPCT, SKA3, PCDHA4,
RAD23B, CDK13, TRIQK, TAMM41, EIF5A, CCNA2, CXCL5, CSMD1, PAFAH1B3, SH3YL1, MFAP2, ZNF593, RALGAPA1, HNRNPL, CDK1, NPC1, SYCP3, GNB1L, SLC7A6, CCN4, DNAAF11, PLCB4, GDF15, NT5DC2, E2F5

Study: PMC4060771
